Malaria
Homo sapiens, Harmonizome dataset HuGE Navigator Gene-Phenotype Associations

A parasitic protozoa infectious disease characterized as a vector-borne infectious disease caused by the presence of protozoan parasites of the genus Plasmodium in the red blood cells, transmitted from an infected to an uninfected individual by the bite of anopheline mosquitoes, and characterized by periodic attacks of chills and fever that coincide with mass destruction of blood cells and the release of toxic substances by the parasite at the end of each reproductive cycle. (Human Disease Ontology, DOID_12365)

Set type: phenotype
Association: gene-phenotype associations by automated GWAS curation
Measurement: genetic association by text-mining

Genes (106):
PRRC2A, TGFB1, CXCL8, CYP3A5, PSMB9, PKLR, KIR2DS5, IL1A, IRF1, TRB, ABCB1, HLA-DQB1, IL12RB2, IFNA2, KIR3DS1, UGT2B7, IL13, FCGR2A, APOE, TAS2R16, NAT2, TAP1, ATP6V1G2, RHCE, CD40LG,
SLC22A4, IL4, RAD50, ABO, SLC44A4, KIR2DL5A, HLA-DMA, CYP3A4, CYP2D6, FCGR2B, G6PD, HMOX1, HP, ICAM1, TLR9, IFNG, NOS3, IL10, HLA-A, IL10RB, IL1B, HBA1, RTN3, MICB, CD36,
HLA-DRB1, NCR3, TLR1, TNF, IL12A, CYP2C8, KIR3DL1, HBA2, CYP2C9, ACKR1, FLT1, IGH, HFE, LTB, DDX39B, KIR2DS1, LST1, ACP1, HBB, IL12RB1, ADA, FCGR3B, IGKC, KIR2DL3, TPI1,
KIR2DL1, UGT1A9, KIR2DL2, NOS2, ADCY9, CR1, NOS1, FCER1A, IL10RA, KIR2DS3, KIR2DP1, TLR2, FCN2, GNAS, TP53, KIR2DS4, CISH, GYPA, MBL2, CYP2A6, LTA, TLR4, HLA-B, CHIT1, IL12B,
CYP2B6, KIR2DS2, TLR6, NFKBIL1, AIF1, CYP2C19
